GO term: growth factor activity
Species: Dictyostelium discoideum
Database: Gene Ontology annotations
Description: The function that stimulates a cell to grow or proliferate. Most growth factors have other actions besides the induction of cell growth or proliferation.
Identifier: GO:0008083
Parent terms: is a receptor ligand activity
Aspect: molecular function
Evidence codes: TAS traceable author statement

Genes annotated directly (1):
- psiA (PA14 domain-containing protein): enables, TAS PMID:20500764
